# Nasal flaring

Organism: Homo sapiens
Source: Human Phenotype Ontology gene annotations

Widening of the nostrils upon inhalation as a manifestation of respiratory distress.

Genes with this phenotype in their diseases (4):
- SFTPC (surfactant protein C): Pediatric acute respiratory distress syndrome (ORPHA:685082, frequent)
- ABCA3 (ATP binding cassette subfamily A member 3): Pediatric acute respiratory distress syndrome (ORPHA:685082, frequent)
- RAP1GDS1 (Rap1 GTPase-GDP dissociation stimulator 1): Alfadhel syndrome (OMIM:620655, 1/1)
- SFTPB (surfactant protein B): Pediatric acute respiratory distress syndrome (ORPHA:685082, frequent)

Identifier: HP:0030863
Parent terms: is a Respiratory distress
